# P-type potassium:proton transporter activity

Organism: Schizosaccharomyces pombe
Source: Gene Ontology annotations
Aspect: molecular function
Evidence codes: IDA direct assay

Enables the transfer of a solute or solutes from one side of a membrane to the other according to the reaction: ATP + H2O + H+(in) + K+(out) = ADP + phosphate + H+(out) + K+(in).

Genes annotated directly (1):
- cta3 (P-type calcium transport ATPase Cta3): enables, IDA PMID:11932440

Identifier: GO:0008900
Synonyms: hydrogen/potassium-exchanging ATPase activity; hydrogen:potassium exchanging ATPase activity; hydrogen:potassium-exchanging ATPase activity
Parent terms: is a P-type proton-exporting transporter activity; is a P-type potassium transmembrane transporter activity
